Transcription factor: HHEX (hematopoietically expressed homeobox)
Species: Homo sapiens
Database: TFLink, small-scale evidence

Targets (3):
- HNF4A (hepatocyte nuclear factor 4 alpha): inferred by curator [ReMap, TRRUST]; PMID 22068426, 29087512, 29126285
- SLC5A5 (solute carrier family 5 member 5): inferred by curator [TRRUST]; PMID 16854221, 29087512
- TLE1 (TLE family member 1, transcriptional corepressor): inferred by curator [ReMap, TRRUST]; PMID 29087512, 29126285, 15187083
